microRNA set: TRIM49C
Species: Homo sapiens
Database: miEAA, miRTarBase mature

microRNAs (1):
hsa-miR-500a-3p
